Organism: Pseudomonas aeruginosa PAO1
Source: Gene Ontology annotations
Aspect: molecular function
Evidence codes: IBA biological aspect of ancestor; IEA electronic annotation

Genes annotated directly (2):
- PA3867 (DNA invertase): enables, IEA; IBA
- recA (recombinase A): enables, IBA

GO term: DNA strand exchange activity
Catalysis of the identification and base-pairing of homologous sequences between single-stranded DNA and double-stranded DNA.
Identifier: GO:0000150
Synonyms: recombinase activity
Parent terms: is a catalytic activity, acting on DNA
